Organism: Saccharomyces cerevisiae S288C
Source: Gene Ontology annotations
Aspect: molecular function
Evidence codes: IBA biological aspect of ancestor; IDA direct assay; IEA electronic annotation; IMP mutant phenotype; ISS sequence or structural similarity

Genes annotated directly (12):
- CUP1-1 (metallothionein CUP1-1): enables, IDA PMID:3902832; IEA
- CUP1-2 (metallothionein CUP1-2): enables, IDA PMID:3902832; IEA
- COA6 (Coa6p): enables, IDA PMID:25959673; ISS
- COX11 (Cox11p): enables, IDA PMID:12063264; IEA
- PCA1 (cation-transporting P-type ATPase PCA1): enables, IMP PMID:17107946; IBA
- CMC1 (Cmc1p): enables, IDA PMID:18443040
- CCC2 (Cu(2+)-transporting P-type ATPase CCC2): enables, IDA PMID:17961510; IEA; IBA
- SCO1 (Cu-binding protein SCO1): enables, IDA PMID:11546815; IDA PMID:15199057; IEA
- CRS5 (pseudo): enables, IDA PMID:17163970; IMP PMID:7929222
- COX19 (Cox19p): enables, IDA PMID:17237235
- CUP2 (Cup2p): enables, IDA PMID:2068093; IEA; IBA
- SCO2 (putative thioredoxin peroxidase SCO2): enables, IDA PMID:25959673; IEA

Genes annotated directly: enables, IEA (5):
FET5, COX17, GMC1, COX2, FET3

Genes annotated directly: enables, IEA; IBA (4):
SOD1, CCS1, HAA1, MAC1

Shown not to apply (1):
- COA6 : enables, IDA PMID:31851937

Further genes annotated to more specific terms (3):
YPK9, MF(ALPHA)2, MF(ALPHA)1

GO term: copper ion binding
Binding to a copper (Cu) ion.
Identifier: GO:0005507
Synonyms: copper binding
Parent terms: is a transition metal ion binding
Child terms with annotated genes: cupric ion binding (3); cuprous ion binding (2)
